McN-A-343
Homo sapiens, DSigDB

Evidence: PubChem bioassay activity

Targets (3):
- CHRM4 (cholinergic receptor muscarinic 4)
- CHRM5 (cholinergic receptor muscarinic 5)
- CHRM1 (cholinergic receptor muscarinic 1)
